# polyol transmembrane transport

Organism: Schizosaccharomyces pombe
Source: Gene Ontology annotations
Aspect: biological process
Evidence codes: IEA electronic annotation

The directed movement of polyols, any polyhydric alcohol, across a membrane.

Genes annotated directly (2):
- itr1 (myo-inositol transmembrane transporter Itr1): involved in, IEA
- itr2 (plasma membrane myo-inositol transmembrane transporter): involved in, IEA

Identifier: GO:0015791
Parent terms: is a organic hydroxy compound transport; is a transmembrane transport
Child terms with annotated genes: myo-inositol import across plasma membrane (2)
